# junctional epidermolysis bullosa Herlitz type

Organism: Homo sapiens
Source: Rat Genome Database disease ontology annotations
Evidence codes: IAGP association of genotype and phenotype; ISS sequence or structural similarity

A junctional epidermolysis bullosa characterized by autosomal recessive inheritance of severe blisters and extensive erosions, localized to the skin and mucous membranes, resulting in a failure to thrive and that has material basis in mutations in any 1 of the 3 genes encoding the subunits of laminin-5: LAMA3, LAMB3, and LAMC2. The Herlitz type is more severe than the related non-Herlitz type of junctional epidermolysis bullosa.

Genes annotated directly (5):
- ITGA6 (integrin subunit alpha 6): ISS from MouseDO
- LAMA3 (laminin subunit alpha 3): IAGP from ClinVar; IAGP from ClinVar PMID:10366601; IAGP from ClinVar PMID:11810295; 6 more
- LAMB3 (laminin subunit beta 3): IAGP from ClinVar; IAGP from ClinVar PMID:10577906; IAGP from ClinVar PMID:10660342; 9 more
- LAMC2 (laminin subunit gamma 2): IAGP from ClinVar; IAGP from ClinVar PMID:11231327; IAGP from ClinVar PMID:11564184; 5 more
- SLC2A1 (solute carrier family 2 member 1): IAGP from ClinVar PMID:20129935

Identifier: DOID:0060737
Synonyms: epidermolysis bullosa junctionalis, Herlitz type; Epidermolysis Bullosa Letali; epidermolysis bullosa letalis; Herlitz-Pearson-type epidermolysis bullosa; JEB-H; JEB-Herlitz type
Parent terms: is a autosomal recessive disease; is a junctional epidermolysis bullosa
Child terms with annotated genes: Junctional Epidermolysis Bullosa 1B, Severe (3); Junctional Epidermolysis Bullosa 2B, Severe (1); Junctional Epidermolysis Bullosa 3B, Severe (1)
